Organism: Homo sapiens
Source: miEAA, NPInter mature

microRNAs (5):
hsa-miR-29a-5p hsa-miR-29b-2-5p hsa-miR-491-3p hsa-miR-744-3p hsa-miR-876-5p

microRNA set: SRRM2-AS1
